# TBCK-related intellectual disability syndrome ORPHA:488632

Organism: Homo sapiens
Source: Enrichr library Orphanet Augmented 2021
Set type: genes associated with a disease
Resource: http://www.orphadata.org/

Genes (101):
- ADAM32 (ADAM metallopeptidase domain 32)
- AGO3 (argonaute RISC catalytic component 3)
- AKAP9 (A-kinase anchoring protein 9)
- ALG11 (ALG11 alpha-1,2-mannosyltransferase)
- ANKRD36 (ankyrin repeat domain 36)
- ANKRD36B (ankyrin repeat domain 36B)
- ANKRD36C (ankyrin repeat domain 36C)
- ASB3 (ankyrin repeat and SOCS box containing 3)
- ASH1L (ASH1 like histone lysine methyltransferase)
- ASTN2 (astrotactin 2)
- ATAD2B (ATPase family AAA domain containing 2B)
- ATP9B (ATPase phospholipid transporting 9B)
- BAZ2B (bromodomain adjacent to zinc finger domain 2B)
- BIRC6 (baculoviral IAP repeat containing 6)
- BLOC1S6 (biogenesis of lysosomal organelles complex 1 subunit 6)
- BLTP1 (bridge-like lipid transfer protein family member 1)
- BRD10 (bromodomain containing 10)
- BRWD1 (bromodomain and WD repeat domain containing 1)
- CARF (calcium responsive transcription factor)
- CCDC122 (coiled-coil domain containing 122)
- CCDC144A (coiled-coil domain containing 144A)
- CCDC171 (coiled-coil domain containing 171)
- CCDC90B (coiled-coil domain containing 90B)
- CENPC (centromere protein C)
- CEP350 (centrosomal protein 350)
- CFAP69 (cilia and flagella associated protein 69)
- CHD9 (chromodomain helicase DNA binding protein 9)
- CLN5 (CLN5 lysosomal BMP synthase)
- DDHD1 (DDHD domain containing 1)
- DMXL1 (Dmx like 1)
- DOP1A (DOP1 leucine zipper like protein A)
- DTWD1 (DTW motif tRNA-uridine aminocarboxypropyltransferase 1)
- ERCC6L2 (ERCC excision repair 6 like 2)
- EYS (EGF-like photoreceptor maintenance factor)
- FAM228B (family with sequence similarity 228 member B)
- FBXL4 (F-box and leucine rich repeat protein 4)
- FRYL (FRY like transcription coactivator)
- FSIP2 (fibrous sheath interacting protein 2)
- FTO (FTO alpha-ketoglutarate dependent dioxygenase)
- GPATCH2L (G-patch domain containing 2 like)
- HACE1 (HECT domain and ankyrin repeat containing E3 ubiquitin protein ligase 1)
- HELZ (helicase with zinc finger)
- HERC1 (HECT and RLD domain containing E3 ubiquitin protein ligase family member 1)
- HOOK3 (hook microtubule tethering protein 3)
- INTS6 (integrator complex subunit 6)
- INTU (inturned planar cell polarity protein)
- KANSL1L (KAT8 regulatory NSL complex subunit 1 like)
- KIAA1328 (KIAA1328)
- KPNA5 (karyopherin subunit alpha 5)
- KRABD5 (KRAB domain containing 5)
- MBD5 (methyl-CpG binding domain protein 5)
- MIPOL1 (mirror-image polydactyly 1)
- MKLN1 (muskelin 1)
- MON2 (MON2 regulator of endosome-to-Golgi trafficking)
- MYO9A (myosin IXA)
- N4BP2L2 (NEDD4 binding protein 2 like 2)
- NEK1 (NIMA related kinase 1)
- NOPCHAP1 (NOP protein chaperone 1)
- ORC4 (origin recognition complex subunit 4)
- PCM1 (pericentriolar material 1)
- PHC3 (polyhomeotic homolog 3)
- PIK3C3 (phosphatidylinositol 3-kinase catalytic subunit type 3)
- POLI (DNA polymerase iota)
- PPIP5K2 (diphosphoinositol pentakisphosphate kinase 2)
- RALGAPA1 (Ral GTPase activating protein catalytic subunit alpha 1)
- REV3L (REV3 like, DNA directed polymerase zeta catalytic subunit)
- RPAP2 (RNA polymerase II associated protein 2)
- RUFY2 (RUN and FYVE domain containing 2)
- SCAI (suppressor of cancer cell invasion)
- SENP6 (SUMO specific peptidase 6)
- SENP7 (SUMO specific peptidase 7)
- SHPRH (SNF2 histone linker PHD RING helicase)
- SMAD2 (SMAD family member 2)
- SNX13 (sorting nexin 13)
- SPG11 (SPG11 vesicle trafficking associated, spatacsin)
- SSBP2 (single stranded DNA binding protein 2)
- TBC1D32 (TBC1 domain family member 32)
- TBC1D8B (TBC1 domain family member 8B)
- TBCK (TBC1 domain containing kinase)
- TIGD1 (tigger transposable element derived 1)
- TOGARAM1 (TOG array regulator of axonemal microtubules 1)
- TRIP11 (thyroid hormone receptor interactor 11)
- USP33 (ubiquitin specific peptidase 33)
- USP34 (ubiquitin specific peptidase 34)
- VPS13B (vacuolar protein sorting 13 homolog B)
- VPS13C (vacuolar protein sorting 13 homolog C)
- VPS8 (VPS8 subunit of CORVET complex)
- WDPCP (WD repeat containing planar cell polarity effector)
- WDR7 (WD repeat domain 7)
- ZC3H6 (zinc finger CCCH-type containing 6)
- ZFP14 (ZFP14 zinc finger protein)
- ZNF268 (zinc finger protein 268)
- ZNF280D (zinc finger protein 280D)
- ZNF292 (zinc finger protein 292)
- ZNF429 (zinc finger protein 429)
- ZNF451 (zinc finger protein 451)
- ZNF471 (zinc finger protein 471)
- ZNF493 (zinc finger protein 493)
- ZNF638 (zinc finger protein 638)
- ZNF91 (zinc finger protein 91)
- ZSCAN30 (zinc finger and SCAN domain containing 30)
